endogenous lipid antigen binding
Macaca mulatta, Gene Ontology annotations

Binding to an endogenous cellular lipid antigen.

Identifier: GO:0030883
Parent terms: is a lipid antigen binding
Aspect: molecular function
Evidence codes: IBA biological aspect of ancestor; IEA electronic annotation

Genes annotated directly (1):
- CD1C (CD1c molecule): enables, IBA; IEA

Genes annotated directly: enables, IBA (4):
- CD1E (CD1e molecule)
- CD1B (CD1b molecule)
- CD1A (CD1a molecule)
- CD1D (CD1d molecule)
